# pontocerebellar hypoplasia type 1D

Organism: Danio rerio
Source: Alliance of Genome Resources disease annotations
Evidence codes: IEA electronic annotation

A pontocerebellar hypoplasia type 1 characterized by severe hypotonia and motor neuronopathy detectable at birth or in infancy that has material basis in homozygous or compound heterozygous mutation in the EXOSC9 gene on chromosome 4q27.

Associated genes (1):
- exosc9 (exosome component 9): implicated via orthology, IEA based on EXOSC9 (Hsa), RRP45 (Sce)

Identifier: DOID:0112323
Synonyms: EXOSC9-RELATED CONDITION; PCH1D
Parent terms: is a autosomal recessive disease; is a pontocerebellar hypoplasia type 1
